# Exercise

Organism: Homo sapiens
Source: Enrichr library PhenGenI Association 2021
Set type: genes mapped to variants associated with a trait
Resource: https://www.ncbi.nlm.nih.gov/gap/phegeni

Genes (13):
CRTC3, CYYR1, CYYR1-AS1, LINC00470, MAIP1, MBD2, METTL4, MIR4439, NYAP2, PAPSS2, PRRX2, RPL29P32, SPATS2L
